regulation of developmental process
Danio rerio, Gene Ontology annotations

Any process that modulates the frequency, rate or extent of development, the biological process whose specific outcome is the progression of a multicellular organism over time from an initial condition (e.g. a zygote, or a young adult) to a later condition (e.g. a multicellular animal or an aged adult).

Identifier: GO:0050793
Parent terms: is a regulation of biological process
Regulates: regulates developmental process
Child terms with annotated genes: regulation of cell fate commitment (19); regulation of anatomical structure morphogenesis (218); regulation of cell differentiation (353); regulation of epidermis development (5); regulation of retinal cell programmed cell death (2); regulation of muscle organ development (9); regulation of developmental growth (60); regulation of dendrite development (12); negative regulation of developmental process (109); positive regulation of developmental process (199); regulation of dendritic spine development (3); regulation of neural retina development (14); regulation of sclerotome development (2); regulation of neuron projection regeneration (10); regulation of kidney development (3); regulation of cardiac chamber formation (1); regulation of muscle tissue development (6); regulation of retina development in camera-type eye (5); regulation of adipose tissue development (1); regulation of apoptotic process involved in development (1); regulation of gonad development (3); regulation of multicellular organismal development (315); regulation of stem cell population maintenance (4); regulation of ovarian follicle development (3); regulation of mesoderm development (1); regulation of anterior head development (3)
Aspect: biological process
Further genes annotated only to more specific terms: 657
Evidence codes: IEA electronic annotation

Genes annotated directly: involved in, IEA (19):
dld, erbb4b, fat4, hif1an, lmo4la, lmo4lb, nf1a, nf1b, notch1a, notch1b, notch2, nr5a2, shha, si:ch211-106h11.3, sirt1, sirt2, vps35, vsx1, vsx2
